Organism: Homo sapiens
Source: ChEA3 tissue library, lung
Content: genes co-expressed with the factor in samples of this tissue

Co-expressed genes (300):
MAGEA5P GAGE2E RHOXF2 GAGE12J H2AB3 NKX2-6 CTD-2085J24.5 H2AB2 RFLNA TDRD12 CTAG1B PASD1 RP11-424C20.2 MAGEA4 CTAG1A SMG9 AK4P3 UBE2SP1 HMGN2P6 CTC-360G5.8 BARHL2 HNRNPUP1 ELOBP2 HNRNPA1P13 VGF
HMGN2P3 FOXD1 PKN3 MED15P4 PHC1P1 JADE2 HNRNPUL1 RP11-261B23.1 DSCR4 LDHAL6FP PRDM13 GS1-600G8.4 NOC2LP1 CDC20P1 SOHLH2 GRAMD4P8 RHOXF2B WDR62 TPTE CSAG1 DRAP1 RP11-433A19.2 ANP32CP NKX2-4 RP13-1032I1.10
RP11-1012A1.7 CTD-2269E23.2 RP11-805F19.4 RP3-437C15.1 AMDHD1 NF1P8 KDM4E FGD1 MGAT2P1 HNRNPA1L3 ERCC2 AXL MDC1 NKX3-2 MAGEA12 POLR1G TBC1D3H MAGEA10 KIAA1549L LL0XNC01-221F2.2 SAMD4B PAF1 SUPT5H TOMM40 FAM9C
AC016831.6 CCNYL2 ZC3H18 NBPF6 LHX2 R3HDM1 PWP2 TXNRD3 LMNB2 MCM7 YBX2 IL31RA MAGEA2 WNK3 POM121 GAGE10 DMWD MYO18B HOXC8 FOXM1 CSAG3 RNASE10 ELFN1 AC254952.1 LVRN
TCF24 RP11-49E18.1 EEF2 FOSL1 TCOF1 PAK4 SYCE1 ODF2 RGS9BP TAF6 FBL NSD2 POM121C NRG2 LIN28B AL050303.11 RP11-530A18.1 GOLGA8K ATXN3L KMT2B MAGEA6 SLC10A4 RP11-149F8.3 MGAT2P2 COX6A1P2
WDR87 SRGAP2D LETM1 RP11-411B10.5 MS4A4E RP11-566K19.5 CTD-2054N24.1 SRCAP MARCHF4 DNAH8 CHAF1A DPF1 DHX16 CIZ1 PDE4DIPP1 CTB-50L17.10 GAGE2A RP11-419C19.1 RASGEF1C RP11-614F17.1 CH17-38B12.4 AC079355.1 NFYAP1 NXF2B SPATA31C2
TRPC7 ZAN ABCD1P5 FAR2P4 TGM7 IMPDH1P6 MAEA PHC1 OSBPL9P4 RP11-5P18.10 RESP18 DRD5P2 PPP1R26P4 TMCO5A RP11-419C19.3 PTCD2P2 TRAF3 KIF18B REXO1L5P CTAGE14P RP11-321E2.2 GAGE1 HNRNPABP1 ESPL1 RBMXL3
PDYN MYH15 SART1 GOLGA8CP FAM47B RP3-347M6.2 ZIC4 CSAG4 ZNF280A RIPPLY2 GABRA4 LRIT1 SPPL2C ZNF648 HCFC1 OR51B2 EEF1GP1 BCORL1 TOPAZ1 CSAG2 SPATA31D2P MAPKAP1 PSMD8 PHF19 CICP18
AC005008.3 KIRREL2 AC104131.1 ERF SPMIP7 DCLK3 SMPD4 USP17L7 ATP5MF-PTCD1 AP001425.14 RP11-529P9.1 HAUS5 TCP10L3 SH2D5 OR10A2 FAM47C GS1-184P14.2 DCAF4 USP49 RP11-59E19.3 NUP188 MAGEA2B TACC3 RP11-659P15.2 TTC7B
OR6B2 OR11H6 SSU72L2 NCAPD2 GABRG1 GRIN2B AGO1 CRYAA NBPF4 HSPD1P3 OR10D3 RP11-261C10.8 FAM90A6P CTC-235G5.2 ANHX MTCYBP29 GABRR3 HOXB4 ANKRD26P2 BSNDP4 CSHL1 CH507-236L23.4 OR4A43P OR52E6 PRSS58
RP3-492P14.2 MMP26 INA RP4-614C10.3 PPP1R14BP3 GPR63 OR4C9P RP13-977E11.1 RP11-335L23.2 EXTL2P1 ZNF285CP MTND2P11 RP11-382F24.1 RP11-60C6.3 OR4A46P MTND5P23 CACNA1S ASNSP6 TIMM50 RP11-1360M22.2 RP11-158N24.1 FTLP12 UBTFL5 OR5L2 RP11-775A1.2
AC006022.4 KIF4A RP11-589F4.2 RP4-555N2.4 C19orf47 TYMS VN1R70P AC079776.6 FAF2P1 OR4C14P ICE2P2 USP17L18 CTD-2564P9.3 RP11-810K23.10 MTND1P31 ACTRT1 RP11-603B13.1 UHRF1 MTND4P34 AC007115.3 SAPCD2P4 RP11-983G14.5 HM190170.1 RP11-983G14.2 AC012075.1

Transcription factor: SALL3 (spalt like transcription factor 3)
